Organism: Homo sapiens
Source: miEAA, NPInter mature

microRNAs (3):
- hsa-miR-135b-5p
- hsa-miR-144-3p
- hsa-miR-493-5p

microRNA set: COPZ1
